Disease: Bell's palsy
Species: Homo sapiens
Database: Rat Genome Database disease ontology annotations
Description: A facial paralysis resulting from dysfunction in the cranial nerve VII (facial nerve).
Identifier: DOID:12506
Synonyms: acute idiopathic facial neuropathy; acute inflammatory facial neuropathy; Bell's (facial) palsy; Bell's Palsies; Bell palsies; Bell palsy
Parent terms: is a facial paralysis; is a syndrome; is a Herpesviridae Infections
Evidence codes: IEP expression pattern

Genes annotated directly (1):
- PPIA (peptidylprolyl isomerase A): exacerbates, IEP PMID:32149981
